Organism: Homo sapiens
Source: Alliance of Genome Resources disease annotations
Evidence codes: IAGP association of genotype and phenotype

Associated genes (1):
- KRT1 (keratin 1): implicated, IAGP

Disease: epidermolytic hyperkeratosis 1
An epidermolytic hyperkeratosis that is characterized in adulthood by warty flexural hyperkeratosis with fewer erosions and blisters and that usually presents at birth with erythema and blistering and that has material basis in heterozygous mutation in the keratin-1 gene (KRT1) on chromosome 12q13.
Identifier: DOID:0081358
Synonyms: EHK1
Parent terms: is a autosomal dominant disease; is a epidermolytic hyperkeratosis
